human papillomavirus 96: curated Gene Ontology annotations
Source: UniProt-GOA
Evidence codes: IPI physical interaction

protein binding (molecular function, GO:0005515)
- E7 (Protein E7): enables, IPI with UniProtKB:O15111 PMID:22776252
